PMC10778465__F1
Homo sapiens, Harmonizome dataset PFOCR Pathway Figure Associations 2024

The antitumor effect of SST receptors after ligand binding (Pathway Figure Optical Character Recognition, )

Study: PMC10778465
Link: https://pfocr.wikipathways.org/figures/PMC10778465__F1.html
Set type: pathway
Association: protein-pathway associations extracted from figures in published literature
Measurement: association by literature curation

Genes (8):
- BAX (BCL2 associated X, apoptosis regulator)
- SRC (SRC proto-oncogene, non-receptor tyrosine kinase)
- SST (somatostatin)
- SSTR1 (somatostatin receptor 1)
- SSTR2 (somatostatin receptor 2)
- SSTR3 (somatostatin receptor 3)
- SSTR4 (somatostatin receptor 4)
- SSTR5 (somatostatin receptor 5)
